Gene list: MP_ABSENT_OPTIC_CHIASM
Species: Mus musculus
Database: MSigDB 2026.2.Mm, Mammalian Phenotype Ontology
Description: absence of the flattened quadrangular body that is the point of crossing of the fibers of the optic nerves
Exact source: MP:0009771

Members (7):
- Vax1 (ventral anterior homeobox 1)
- Morc2a (microrchidia 2A)
- Psph (phosphoserine phosphatase)
- Smg9 (SMG9 nonsense mediated mRNA decay factor)
- Vsx2 (visual system homeobox 2)
- Pax2 (paired box 2)
- Rpgrip1l (Rpgrip1-like)
